L-lysine biosynthetic process
Dictyostelium discoideum, Gene Ontology annotations

The chemical reactions and pathways resulting in the formation of L-lysine, 2,6-diaminohexanoic acid.

Identifier: GO:0009085
Synonyms: lysine anabolism; lysine biosynthesis; lysine formation; lysine synthesis
Parent terms: is a aspartate family amino acid biosynthetic process
Aspect: biological process
Evidence codes: IBA biological aspect of ancestor; IEA electronic annotation

Genes annotated directly (1):
- ddcB (group IV decarboxylase): involved in, IBA

Genes annotated directly: involved in, IEA; IBA (5):
- dafE (diaminopimelate epimerase)
- DDB_G0270030 (hypothetical protein)
- DDB_G0289455 (hypothetical protein)
- ddcA (Orn/DAP/Arg decarboxylase 2 domain-containing protein)
- DDB_G0270032 (hypothetical protein)
